Organism: Homo sapiens
Source: GTRD 20.06 (part 3 of 3)
Method: at least one ChIP-seq meta-cluster of the factor in the promoter, -1000 to +100 bp from the transcription start site

Bound genes, continued:
PJVK, PKD1L2, PKD2L2, PKIB, PKM, PKMYT1, PKN2, PKP3, PLA2G15, PLA2G6, PLAA, PLAAT3, PLAAT5, PLAG1, PLAGL1, PLAGL2, PLCG1, PLCXD1, PLD1, PLD2, PLD3, PLEC, PLEKHA3, PLEKHA4, PLEKHA8,
PLEKHF1, PLEKHF2, PLEKHG2, PLEKHG4, PLEKHG6, PLEKHH3, PLEKHJ1, PLEKHM1P1, PLEKHM3, PLGRKT, PLK2, PLK3, PLPBP, PLPP6, PLPPR2, PLS1, PLSCR1, PLSCR2, PLSCR3, PLTP, PLXDC1, PMAIP1, PMEL, PMEPA1, PMF1,
PMF1-BGLAP, PMM1, PMPCA, PMPCB, PMS1, PMS2, PMS2P3, PMS2P4, PNCK, PNKD, PNKP, PNMA1, PNMA8A, PNMT, PNN, PNP, PNPLA6, PNPLA8, PNPO, PNRC1, PNRC1-DT, PNRC2, POC1A, POFUT1, POFUT2,
POFUT3, POFUT4, POGK, POGLUT2, POLA1, POLA2, POLD1, POLD2, POLD3, POLD4, POLDIP2, POLDIP3, POLE, POLE2, POLE3, POLE4, POLG, POLG-DT, POLG2, POLH, POLK, POLM, POLN, POLR1A, POLR1C,
POLR1E, POLR1F, POLR1G, POLR1H, POLR1HASP, POLR2B, POLR2C, POLR2D, POLR2E, POLR2F, POLR2G, POLR2H, POLR2J, POLR2J3-UPK3BL2, POLR2J4, POLR2K, POLR2L, POLR2M, POLR3B, POLR3C, POLR3D, POLR3F, POLR3G, POLR3K, POM121,
POM121C, POMGNT2, POMK, POMP, POMT1, PON2, POP1, POP4, POP5, POP7, POR, POU2F1, POU2F3, PPA1, PPA2, PPAN, PPAN-P2RY11, PPARD, PPARGC1B, PPCDC, PPCS, PPDPF, PPFIA1, PPFIA3, PPHLN1,
PPIA, PPIB, PPIF, PPIH, PPIL2, PPIL4, PPIL6, PPIP5K2, PPM1A, PPM1B, PPM1D, PPM1G, PPM1H, PPME1, PPOX, PPP1CA, PPP1CB, PPP1CC, PPP1R10, PPP1R12A, PPP1R13B, PPP1R13B-DT, PPP1R13L, PPP1R15A, PPP1R15B,
PPP1R2, PPP1R21, PPP1R26, PPP1R35, PPP1R35-AS1, PPP1R37, PPP1R3D, PPP1R3E, PPP1R42, PPP1R7, PPP1R8, PPP1R9B, PPP2CA, PPP2CB, PPP2R1A, PPP2R1B, PPP2R2A, PPP2R2D, PPP2R3B, PPP2R5A, PPP2R5B, PPP2R5D, PPP2R5E, PPP3CB, PPP3CB-AS1,
PPP3CC, PPP3R1, PPP4C, PPP4R2, PPP4R3A, PPP4R3B, PPP4R3B-DT, PPP5C, PPP6C, PPP6R1, PPP6R3, PPRC1, PPT1, PPWD1, PQBP1, PRAF2, PRAME, PRAME-AS, PRC1, PRDM10, PRDM11, PRDM2, PRDM4, PRDX1, PRDX2,
PRDX4, PRDX5, PRDX6, PREB, PRELID1, PRELID2, PRELID3A, PRELID3B, PREP, PREPL, PRH1, PRH1-PRR4, PRICKLE3, PRIM1, PRIM2, PRIMPOL, PRKAB1, PRKAB1-AS1, PRKAB2, PRKACB, PRKAG1, PRKAR1A, PRKAR1B, PRKAR1B-AS1, PRKCA,
PRKCH, PRKCQ, PRKCQ-AS1, PRKD1, PRKDC, PRKG1-AS1, PRKN, PRKRA, PRKRIP1, PRLR, PRMT1, PRMT2, PRMT2IP, PRMT3, PRMT5, PRMT5-DT, PRMT6, PRMT7, PRMT9, PROCA1, PRORSD1P, PROSER1, PROSER2, PROSER2-AS1, PROSER3,
PRP4K, PRPF18, PRPF19, PRPF31, PRPF38A, PRPF38B, PRPF39, PRPF39-DT, PRPF4, PRPF40A, PRPF40B, PRPF6, PRPF8, PRPS2, PRPSAP1, PRPSAP2, PRR13, PRR14L, PRR15L, PRR4, PRR5, PRRC2A, PRRC2B, PRRG1, PRRG2,
PRRT2, PRSS16, PRSS21, PRSS27, PRSS30P, PRXL2A, PRXL2B, PSAP, PSCA, PSD, PSD4, PSEN1, PSENEN, PSKH1, PSMA1, PSMA2, PSMA3, PSMA3-AS1, PSMA4, PSMA6, PSMA7, PSMB1, PSMB4, PSMB5, PSMB6,
PSMC1, PSMC2, PSMC3, PSMC3IP, PSMC4, PSMC5, PSMC6, PSMD1, PSMD11, PSMD12, PSMD13, PSMD14, PSMD14-DT, PSMD2, PSMD3, PSMD4, PSMD5, PSMD6, PSMD7, PSMD7-DT, PSMD8, PSMD9, PSME2, PSME3, PSME3IP1,
PSME4, PSMF1, PSMG1, PSMG2, PSMG3, PSMG3-AS1, PSPC1, PSPH, PSRC1, PSTK, PTAR1, PTBP1, PTBP3, PTCD1, PTCD2, PTCD3, PTDSS1, PTDSS2, PTEN, PTER, PTGER3, PTGER4, PTGES2, PTGES2-DT, PTGES3,
PTGES3L, PTGES3L-AARSD1, PTGR2, PTK2, PTMA, PTMS, PTOV1, PTP4A1, PTP4A2, PTPA, PTPDC1, PTPMT1, PTPN1, PTPN11, PTPN12, PTPN18, PTPN2, PTPN4, PTPN6, PTPRA, PTPRG-AS1, PTPRK, PTRH2, PTS, PTTG1,
PTTG1IP, PUDP, PUF60, PUM1, PUM3, PURA, PURB, PUS1, PUS3, PUS7, PUS7L, PUSL1, PWP1, PWWP2A, PWWP3A, PXMP2, PXN-AS1, PXT1, PYCR1, PYGB, PYGL, PYGO2, PYM1, PYROXD1, PYURF,
QARS1, QKI, QNG1, QPCTL, QSER1, QSOX1, QTGAL, QTMAN, R3HCC1, R3HCC1L, R3HDM1, R3HDM2, R3HDM2-DT, RAB10, RAB11A, RAB11B-AS1, RAB11FIP1, RAB11FIP3, RAB12, RAB1A, RAB1B, RAB21, RAB22A, RAB23, RAB24,
RAB25, RAB27A, RAB28, RAB2A, RAB2B, RAB30, RAB30-DT, RAB35, RAB35-AS1, RAB3D, RAB3GAP1, RAB3GAP2, RAB3IP, RAB3IP-DT, RAB40C, RAB4B, RAB5A, RAB5B, RAB6A, RAB7A, RAB8B, RAB9A, RABEP1, RABEP2, RABEPK,
RABGAP1, RABGAP1L, RABGAP1L-DT, RABGEF1, RABGGTA, RABGGTB, RABIF, RABL2B, RABL6, RACK1, RAD1, RAD17, RAD21, RAD21L1, RAD23A, RAD23B, RAD50, RAD51B, RAD51C, RAD52, RAD54B, RAD54L, RAD9A, RAD9B, RAE1,
RAF1, RAG1, RALA, RALBP1, RALGAPA1, RALGDS, RALY, RAMAC, RAN, RANBP10, RANBP2, RANBP6, RANBP9, RAP1B, RAP1GDS1, RAP2B, RAP2C, RAP2C-AS1, RAPGEF6, RARA, RARS1, RARS2, RASA1, RASA2, RASD1,
RASGRP2, RASL11B, RASSF5, RASSF7, RAVER1, RAVER2, RB1, RB1-DT, RB1CC1, RBAK, RBAK-RBAKDN, RBBP5, RBBP6, RBBP7, RBBP8, RBBP8NL, RBBP9, RBIS, RBL2, RBM10, RBM12, RBM12B, RBM12B-DT, RBM14, RBM14-RBM4,
RBM17, RBM18, RBM22, RBM23, RBM25, RBM27, RBM27-POU4F3, RBM28, RBM3, RBM33, RBM33-DT, RBM34, RBM39, RBM4, RBM45, RBM4B, RBM5, RBM6, RBM7, RBMX, RBMX2, RBSN, RBX1, RC3H1, RC3H1-DT,
RC3H2, RCBTB2, RCC1, RCC1L, RCC2, RCC2-AS1, RCCD1, RCE1, RCHY1, RCN1, RCN2, RCN3, RCOR1, RCOR3, RDH10, RDH10-AS1, RDH11, RDH14, RDX, RECQL, RECQL5, REDIC1, REEP4, REEP5, REEP6,
RELCH, RELL1, RELL2, RELT, REPS1, RER1, RERE, RETREG2, RETREG3, RETSAT, REV1, REV3L, REXO4, REXO5, RFC1, RFC2, RFC3, RFC4, RFC5, RFESD, RFFL, RFK, RFPL4B, RFWD3, RFX1,
RFX2, RFX3, RFXANK, RFXAP, RGCC, RGL1, RGL2, RGS1, RGS10, RGS2, RGS5, RHAG, RHBDD1, RHBDD2, RHCE, RHD, RHOB, RHOBTB1, RHOBTB3, RHOC, RHOF, RHOG, RHOH, RHOQ, RHOT2,
RHPN2, RIBC1, RIC1, RIC8A, RIDA, RIF1, RIMKLB, RIMOC1, RIN3, RING1, RINT1, RIOK1, RIOK2, RIOK3, RIOX1, RIPK1, RIPK2, RITA1, RLF, RLIG1, RLIM, RMC1, RMDN1, RMDN3, RMI1,
RMND1, RMND5B, RMP64, RMRP, RN7SKP168, RN7SKP175, RN7SKP192, RN7SKP4, RN7SL1, RN7SL2, RN7SL337P, RN7SL443P, RN7SL521P, RN7SL525P, RN7SL75P, RN7SL832P, RNA5SP146, RNA5SP155, RNA5SP283, RNA5SP324, RNA5SP96, RNASE6, RNASEH1, RNASEH1-DT, RNASEH2A,
RNASEK, RNASEK-C17orf49, RNASEL, RND1, RND3, RNF10, RNF103, RNF103-CHMP3, RNF11, RNF111, RNF113A, RNF114, RNF115, RNF121, RNF123, RNF130, RNF135, RNF138, RNF139, RNF139-DT, RNF14, RNF141, RNF145, RNF146, RNF149,
RNF166, RNF167, RNF168, RNF169, RNF170, RNF181, RNF182, RNF185, RNF19A, RNF19B, RNF2, RNF207, RNF213-AS1, RNF215, RNF216, RNF216P1, RNF217, RNF220, RNF223, RNF225, RNF25, RNF31, RNF32, RNF32-DT, RNF34,
RNF38, RNF40, RNF41, RNF43, RNF5, RNF6, RNF7, RNF8, RNFT1, RNFT1-DT, RNFT2, RNMT, RNPC3, RNPC3-DT, RNPS1, RNU1-1, RNU1-136P, RNU1-148P, RNU1-155P, RNU1-19P, RNU1-2, RNU1-67P, RNU11, RNU12, RNU2-2,
RNU2-4P, RNU2-52P, RNU2-59P, RNU2-63P, RNU2-64P, RNU4-1, RNU4-2, RNU4-38P, RNU4-92P, RNU4ATAC, RNU5A-1, RNU5B-1, RNU5B-4P, RNU5D-1, RNU5E-1, RNU5F-1, RNU6-1, RNU6-1039P, RNU6-1216P, RNU6-169P, RNU6-2, RNU6-218P, RNU6-781P, RNU6-800P, RNU6-813P,
RNU6-9, RNU6-92P, RNU7-1, RNU7-27P, RNU7-55P, RNVU1-14, RNVU1-15, RNVU1-18, RNVU1-19, RNVU1-2, RNVU1-21, RNVU1-23, RNVU1-26, RNVU1-27, RNVU1-28, RNVU1-2A, RNVU1-3, RNVU1-31, RNVU1-34, RNVU1-4, RNVU1-6, RNVU1-7, RNY3P11, RO60, ROBO3,
ROGDI, ROMO1, RORA-AS1, RP2, RP9, RPA3, RPAIN, RPAP1, RPAP2, RPAP3, RPF1, RPF2, RPL10, RPL10A, RPL11, RPL12, RPL13, RPL13A, RPL14, RPL15, RPL17, RPL17-C18orf32, RPL17P41, RPL18, RPL18A,
RPL19, RPL21, RPL22, RPL22L1, RPL23, RPL23A, RPL23AP77, RPL23AP79, RPL23AP82, RPL24, RPL26, RPL26L1, RPL26L1-AS1, RPL27, RPL27A, RPL28, RPL29, RPL3, RPL30, RPL31, RPL32, RPL32P3, RPL34, RPL34-DT, RPL35,
RPL35A, RPL36, RPL36A, RPL36A-HNRNPH2, RPL36AL, RPL37, RPL37A, RPL37A-DT, RPL38, RPL39, RPL39L, RPL3L, RPL4, RPL41, RPL5, RPL6, RPL6P25, RPL7, RPL7A, RPL7L1, RPL7P25, RPL8, RPL9, RPLP0, RPLP1,
RPLP2, RPLP2P4, RPN1, RPP14, RPP21, RPP25L, RPP38, RPP38-DT, RPP40, RPPH1, RPS10, RPS10-NUDT3, RPS11, RPS12, RPS13, RPS14, RPS15, RPS15A, RPS15AP29, RPS15P9, RPS16, RPS17, RPS18, RPS19, RPS2,
RPS20, RPS21, RPS21-DT, RPS23, RPS24, RPS25, RPS26, RPS26P9, RPS27, RPS27A, RPS27L, RPS28, RPS29, RPS2P36, RPS3, RPS3A, RPS4X, RPS4XP16, RPS5, RPS6, RPS6KA3, RPS6KA4, RPS6KB1, RPS6KB2, RPS7,
RPS8, RPS9, RPSA, RPTOR, RRAGC-DT, RRAS, RRAS2, RRBP1, RRM1, RRM2, RRM2B, RRN3, RRP1, RRP15, RRP1B, RRP36, RRP7BP, RRP8, RRS1, RRS1-DT, RSAD1, RSBN1, RSBN1L, RSF1, RSL1D1,
RSPH3, RSPRY1, RSRC1, RSRC2, RSRP1, RSU1, RTBDN, RTCA, RTEL1, RTEL1-TNFRSF6B, RTF1, RTF2, RTKN, RTL10, RTL8A, RTL8C, RTN3, RTN4, RTN4R, RTN4RL1, RTTN, RUBCN, RUFY1, RUFY2, RUMY2,
RUNDC1, RUNX1T1, RUSF1, RUSF1-DT, RUVBL2, RWDD1, RWDD2A, RWDD2B, RWDD3, RWDD3-DT, RWDD4, RXRA, RXRB, RXYLT1, RYK, S100A1, S100A11, S100A13, S100PBP, S100Z, SAAL1, SAC3D1, SACK1A, SACK1D, SACK1E,
SACM1L, SAE1, SAFB, SAFB2, SALL2, SAMD10, SAMD13, SAMD15, SAMD4A, SAMD4B, SAMMSON, SAMSN1, SAMSN1-AS1, SAMTOR, SANBR, SAP130, SAP18, SAP18P3, SAP30, SAP30-DT, SAP30BP, SAPCD2, SAR1A, SAR1B, SARAF,
SARNP, SARS1, SART1, SART3, SAT1, SAT1-DT, SAT2, SATB2, SAV1, SAXO2, SAXO3, SAXO6, SBDS, SBDSP1, SBF2, SBNO1, SBNO1-AS1, SBNO2, SC5D, SCAANT1, SCAF4, SCAI, SCAMP1, SCAMP1-AS1, SCAMP2,
SCAMP3, SCAMP5, SCAND3, SCAP, SCARB1, SCARB2, SCARNA13, SCARNA16, SCARNA2, SCFD1, SCHLAP1, SCIN, SCLT1, SCLY, SCMH1, SCN9A, SCNN1A, SCO1, SCO2, SCRIB, SCRN3, SCYL1, SCYL3, SDAD1, SDC4,
SDCBP, SDCBP2-AS1, SDCCAG8, SDE2, SDF2, SDF2L1, SDF4, SDHA, SDHAF1, SDHAF2, SDHAF3, SDHAF4, SDHAP1, SDHAP2, SDHAP4, SDHC, SDHD, SDSL, SEC11A, SEC13, SEC14L1, SEC16A, SEC22A, SEC22B, SEC23A,
SEC24A, SEC24B, SEC24C, SEC24D, SEC31A, SEC61A1, SEC61A2, SEC61B, SEC61G, SEC61G-DT, SEC62, SEC63, SECISBP2, SEH1L, SEL1L, SELENOF, SELENOH, SELENOI, SELENOK, SELENOOLP, SELENOS, SELENOT, SELENOW, SEMA3C, SENP2,
SENP5, SENP6, SENP8, SEPSECS, SEPTIN11, SEPTIN7P11, SEPTIN7P2, SEPTIN7P9, SEPTIN8, SEPTIN9, SERAC1, SERBP1, SERF2, SERHL2, SERINC1, SERINC3, SERINC4, SERINC5, SERP1, SERPINB6, SERPINB9, SERPINH1, SERTAD1, SERTAD2, SERTAD3,
SESN1, SESN2, SET, SETD1B, SETD3, SETD4, SETD5, SETD6, SETD9, SETDB2, SETX, SF1, SF3A1, SF3A2, SF3A3, SF3B1, SF3B3, SF3B4, SF3B5, SF3B6, SFI1, SFN, SFPQ, SFR1, SFRP5,
SFSWAP, SFT2D1, SFT2D3, SFTA2, SFXN1, SFXN2, SFXN5, SGF29, SGIP1, SGK1, SGMS1, SGO2, SGPL1, SGPP1, SGSH, SGSM2, SGSM3, SGTA, SGTB, SH2B3, SH2D6, SH3BGR, SH3BGRL2, SH3BP5, SH3BP5L,
SH3YL1, SHARPIN, SHB, SHBG, SHC4, SHISA2, SHKBP1, SHLD1, SHLD2, SHOC2, SHOX2, SHPK, SHQ1, SHROOM1, SIAE, SIAH1, SIAH2, SIDT1, SIDT2, SIKE1, SIL1, SINHCAF, SIPA1L1, SIPA1L3, SIRAL2,
SIRPB3P, SIRT1, SIRT2, SIRT3, SIRT5, SIRT7, SIVA1, SIX4, SIX5, SKA3, SKAP2, SKIC8, SKIL, SKP1, SKP2, SLAMF1, SLBP, SLC10A3, SLC10A7, SLC11A2, SLC12A2, SLC12A2-DT, SLC12A5, SLC12A5-AS1, SLC12A6,
SLC14A1, SLC15A4, SLC16A1, SLC16A13, SLC16A6, SLC16A9, SLC17A2, SLC18A2-AS1, SLC19A2, SLC1A5, SLC20A1, SLC20A2, SLC22A4, SLC22A5, SLC24A1, SLC25A1, SLC25A10, SLC25A11, SLC25A12, SLC25A14, SLC25A16, SLC25A17, SLC25A19, SLC25A20, SLC25A24,
SLC25A25, SLC25A26, SLC25A28, SLC25A29, SLC25A3, SLC25A30, SLC25A32, SLC25A36, SLC25A4, SLC25A40, SLC25A42, SLC25A46, SLC25A5, SLC25A5-AS1, SLC25A6, SLC26A11, SLC26A8, SLC27A3, SLC27A5, SLC28A2-AS1, SLC29A1, SLC29A3, SLC2A1, SLC2A1-DT, SLC2A11,
SLC2A13, SLC2A3, SLC2A8, SLC30A1, SLC30A5, SLC30A6, SLC30A6-DT, SLC30A7, SLC30A9, SLC31A2, SLC33A1, SLC35A1, SLC35A2, SLC35A4, SLC35B1, SLC35C1, SLC35E1, SLC35E3, SLC35F5, SLC35F6, SLC35G1, SLC35G2, SLC35H1, SLC37A3, SLC37A4,
SLC38A10, SLC38A2, SLC38A2-AS1, SLC38A4-AS1, SLC38A8, SLC39A1, SLC39A10, SLC39A11, SLC39A13, SLC39A6, SLC39A7, SLC39A8, SLC39A9, SLC3A2, SLC40A1, SLC41A1, SLC41A3, SLC41A3-AS1, SLC43A2, SLC43A3, SLC45A4, SLC48A1, SLC49A4, SLC4A2, SLC4A7,
SLC52A2, SLC5A3, SLC5A6, SLC66A1, SLC66A3, SLC67A2, SLC6A14, SLC6A6, SLC6A8, SLC71A1, SLC71A2, SLC71A3P, SLC75A1, SLC7A5, SLC7A5P1, SLC7A6OS, SLC8A2, SLC8B1, SLC9A1, SLC9A3-OT1, SLC9A6, SLC9A8, SLC9B1, SLC9B2, SLC9D1,
SLCO4A1, SLEAR, SLF1, SLF2, SLFN11, SLIRP, SLMAP, SLTM, SLU7, SLX4, SLX4IP, SLX9, SMAD3, SMAD4, SMAD5, SMAD6, SMAP1, SMAP2, SMARCA2, SMARCA4, SMARCAD1, SMARCAD1-DT, SMARCC1, SMARCC2, SMARCD1,
SMARCD2, SMC1A, SMC2, SMC4, SMC5, SMC6, SMCHD1, SMCO4, SMG1P1, SMG1P3, SMG1P5, SMG5, SMG6, SMG7, SMG7-AS1, SMG8, SMG9, SMIM1, SMIM12, SMIM14, SMIM14-DT, SMIM15, SMIM19, SMIM2-AS1, SMIM29,
SMIM30, SMIM7, SMNDC1, SMPD1, SMPD2, SMPD4P1, SMS, SMTN, SMU1, SMUG1, SMURF1, SMURF2, SMYD2, SMYD3, SMYD5, SNAI1, SNAI3, SNAI3-AS1, SNAP29, SNAP47, SNAPC1, SNAPC2, SNAPC3, SNAPC4, SNAPC5,
SNAPIN, SNCAIP-AS3, SND1, SNF8, SNHG1, SNHG10, SNHG11, SNHG12, SNHG15, SNHG16, SNHG17, SNHG19, SNHG20, SNHG21, SNHG25, SNHG26, SNHG29, SNHG3, SNHG31, SNHG32, SNHG5, SNHG7, SNHG8, SNIP1, SNORA13,
SNORA14B, SNORA16A, SNORA21, SNORA24, SNORA26, SNORA50C, SNORA57, SNORA78, SNORD10, SNORD101, SNORD104, SNORD118, SNORD12C, SNORD13, SNORD15A, SNORD1C, SNORD2, SNORD25, SNORD26, SNORD27, SNORD3D, SNORD3J, SNORD42B, SNORD43, SNORD45C,
SNORD46, SNORD48, SNORD49A, SNORD54, SNORD55, SNORD58B, SNORD59A, SNORD60, SNORD73B, SNORD84, SNORD95, SNPH, SNRNP200, SNRNP25, SNRNP27, SNRNP40, SNRNP48, SNRNP70, SNRPA, SNRPA1, SNRPA1-DT, SNRPB, SNRPB2, SNRPD1, SNRPD2,
SNRPD3, SNRPE, SNRPF, SNRPF-DT, SNRPG, SNTB2, SNU13, SNW1, SNX1, SNX12, SNX13, SNX14, SNX16, SNX19, SNX25, SNX27, SNX29, SNX3, SNX30, SNX30-DT, SNX33, SNX5, SNX6, SNX9, SOCS1,
SOCS2, SOCS2-AS1, SOCS3, SOCS3-DT, SOCS4, SOCS7, SOD1, SOD2, SON, SORBS1, SORT1, SOS1, SOS2, SOX12, SOX13, SOX2-OT, SP1, SP100, SP110, SP140L, SP2, SP3, SP6, SPA17, SPACA5,
SPACA6, SPAG4, SPAG5, SPAG9, SPART, SPART-AS1, SPAST, SPATA17, SPATA2, SPATA2L, SPATA4, SPATA6, SPATS2, SPC24, SPC25, SPCS2, SPCS3, SPDL1, SPDYC, SPECC1, SPECC1L, SPECC1L-ADORA2A, SPEN, SPHK2, SPIB,
SPICE1, SPIDR, SPIN2B, SPIN3, SPIN4, SPINK4, SPINT2, SPIRE1, SPMAP2L, SPMIP8, SPNS1, SPOCD1, SPOP, SPOPL, SPOUT1, SPPL2A, SPPL2B, SPPL3, SPRED1, SPRED2, SPRING1, SPRTN, SPRYD3, SPRYD4, SPRYD7,
SPSB1, SPTA1, SPTAN1, SPTB, SPTLC1, SPTSSB, SPTY2D1, SQLE, SQLE-DT, SQSTM1, SRA1, SRBD1, SRCAP, SRD5A1, SRD5A3, SRD5A3-AS1, SREK1, SRGAP2, SRGAP2C, SRGAP3, SRGN, SRM, SRP19, SRP54, SRP68,
SRP72, SRPK1, SRPK2, SRPRA, SRPRB, SRR, SRRD, SRRM1, SRRT, SRSF1, SRSF10, SRSF11, SRSF2, SRSF3, SRSF5, SRSF6, SRSF7, SRSF8, SRSF9, SS18L1, SS18L2, SSB, SSBP1, SSBP2, SSBP3,
SSC4D, SSH2, SSH3, SSNA1, SSR1, SSR3, SSR4P1, SSU72, SSU72-AS1, ST20, ST20-MTHFS, ST3GAL1, ST3GAL3, ST6GAL1, ST6GALNAC4, ST7-OT4, ST7L, STAG1, STAG2, STAG3L1, STAG3L3, STAG3L4, STAG3L5P, STAM, STAM-DT,
STAM2, STAMBP, STAP2, STARD3NL, STARD5, STARD6, STARD7, STARD8, STAT1, STAT4-AS1, STAT5A, STAT6, STAU1, STAU2, STC1, STC2, STEAP1, STEAP3, STEEP1, STIL, STIM1, STIM2, STIM2-AS1, STIP1, STK10,
STK11, STK11IP, STK16, STK17A, STK17B, STK26, STK3, STK36, STK38, STK38L, STK4, STK4-DT, STKLD1, STMN1, STMN3, STMP1, STN1, STOM, STOML1, STON2, STPG1, STRADA, STRADB, STRAP, STRIP1,
STRIP2, STRN3, STT3A, STT3A-AS1, STT3B, STX10, STX12, STX16, STX16-NPEPL1, STX17, STX18, STX18-AS1, STX1B, STX3, STX5, STX5-DT, STX6, STX7, STX8, STXBP1, STXBP2, STXBP3, STXBP4, STYX, STYXL1,
SUB1, SUCO, SUGCT, SUGP1, SUGP2, SUGT1, SUGT1-DT, SUGT1P1, SUGT1P3, SUGT1P4-STRA6LP, SUGT1P4-STRA6LP-CCDC180, SULF2, SULT6B1, SUMF2, SUMO1, SUMO3, SUN1, SUN2, SUOX, SUPT16H, SUPT20H, SUPT3H, SUPT5H, SUPT6H, SURF1,
SURF2, SURF4, SUV39H1, SUV39H2, SUZ12, SVBP, SVIL-AS1, SVIP, SWI5, SWSAP1, SYAP1, SYCE2, SYCE3, SYDE2, SYK, SYMPK, SYNCRIP, SYNE4, SYNGR2, SYNJ1, SYNPO, SYP, SYT7, SYTL1, SYTL2,
SYVN1, SZRD1, SZT2, TACC1, TACC3, TACO1, TADA1, TADA2A, TADA3, TAF1, TAF10, TAF11, TAF12, TAF13, TAF15, TAF1A, TAF1A-AS1, TAF1C, TAF1D, TAF2, TAF3, TAF4, TAF5, TAF5L, TAF6,
TAF7, TAF8, TAF9, TAF9B, TAFAZZIN, TAGAP, TAGLN2, TAL1, TALDO1, TAMM41, TANC1, TANGO2, TANGO6, TANK, TAOK1, TAOK2, TAOK3, TAP2, TAPT1, TAPT1-AS1, TARBP1, TARBP2, TARDBP, TARS2, TARS3,
TAS1R1, TASP1, TAT-AS1, TATDN1, TATDN2, TATDN3, TAX1BP1, TAX1BP3, TBC1D1, TBC1D12, TBC1D13, TBC1D14, TBC1D15, TBC1D19, TBC1D22A, TBC1D23, TBC1D24, TBC1D25, TBC1D31, TBC1D4, TBC1D5, TBC1D8, TBC1D9B, TBCA, TBCC,
TBCCD1, TBCD, TBCK, TBL1X, TBL1XR1, TBL2, TBL3, TBX18, TCAF1, TCAIM, TCEA1, TCEA2, TCERG1, TCF12, TCF25, TCF4, TCFL5, TCHP, TCP1, TCP11L2, TCTN1, TCTN3, TDH, TDH-AS1, TDP1,
TDRD3, TDRD7, TDRG1, TECPR1, TECPR2, TECR, TEFM, TELO2, Telomerase-vert, TEN1, TEN1-CDK3, TENT2, TENT4A, TENT4B, TENT5B, TENT5C-DT, TEP1, TEPSIN, TERC, TERF1, TERF2, TES, TESK2, TESMIN, TET1,
TEX10, TEX14, TEX2, TEX22, TEX30, TEX38, TEX9, TF, TFAM, TFAP2A, TFAP2C, TFDP2, TFE3, TFEB, TFPI, TFPT, TFR2, TFRC, TGDS, TGFBR1, TGFBR3, TGIF1, TGIF2, TGIF2-RAB5IF, TGOLN2,
TGS1, THADA, THAP1, THAP11, THAP12, THAP5, THAP6, THAP7, THAP7-AS1, THAP8, THAP9, THAP9-AS1, THBD, THBS1, THBS3-AS1, THEM4, THEM6, THNSL1, THOC1, THOC2, THOC6, THOP1, THRAP3, THRB, THSD4,
THUMPD1, THUMPD2, THUMPD3, THUMPD3-AS1, TIA1, TIAL1, TICAM2, TICRR, TIFA, TIGAR, TIGD1, TIGD2, TIGD5, TIGD6, TIGD7, TIMCC, TIMELESS, TIMM10, TIMM10B, TIMM17A, TIMM17B, TIMM22, TIMM23, TIMM23B, TIMM29,
TIMM44, TIMM50, TIMM8A, TIMM8B, TIMMDC1, TIMP3, TINF2, TIPARP, TIPIN, TJAP1, TJP1, TJP3, TK1, TK2, TKFC, TKT, TLCD1, TLCD5, TLE1, TLE1-DT, TLE2, TLE3, TLE4, TLK1, TLK2,
TLN2, TLNRD1, TM2D1, TM2D2, TM2D3, TM4SF19-AS1, TM7SF2, TM7SF3, TM9SF1, TM9SF3, TM9SF4, TMA16, TMA7, TMBIM1, TMBIM6, TMC4, TMC5-AS1, TMC6, TMCC1, TMCC1-DT, TMCC2, TMCC3, TMCO1, TMCO6, TMED2,
TMED3, TMED4, TMED8, TMED9, TMEM106B, TMEM11, TMEM11-DT, TMEM116, TMEM120A, TMEM120B, TMEM121, TMEM126A, TMEM126B, TMEM127, TMEM128, TMEM129, TMEM131L, TMEM134, TMEM135, TMEM138, TMEM141, TMEM147, TMEM147-AS1, TMEM14A, TMEM14B,
TMEM14B-DT, TMEM150B, TMEM161A, TMEM161B, TMEM161B-DT, TMEM164, TMEM165, TMEM167B, TMEM170A, TMEM175, TMEM177, TMEM179B, TMEM18, TMEM182, TMEM183A, TMEM185B, TMEM187, TMEM191A, TMEM192, TMEM198B, TMEM201, TMEM203, TMEM209, TMEM214, TMEM216,
TMEM219, TMEM222, TMEM223, TMEM230, TMEM231, TMEM232, TMEM234, TMEM237, TMEM242, TMEM245, TMEM248, TMEM250, TMEM253, TMEM256, TMEM258, TMEM259, TMEM260, TMEM263, TMEM263-DT, TMEM30A-DT, TMEM33, TMEM35B, TMEM38B, TMEM39A, TMEM39B,
TMEM41A, TMEM41B, TMEM50A, TMEM50B, TMEM52, TMEM53, TMEM62, TMEM63A, TMEM63B, TMEM64, TMEM65, TMEM68, TMEM69, TMEM70, TMEM79, TMEM80, TMEM87A, TMEM87B, TMEM9, TMEM94, TMEM9B, TMF1, TMLHE, TMOD3, TMPO,
TMPO-AS1, TMPOP2, TMPPE, TMSB10, TMSB4X, TMT1A, TMTC2, TMTC4, TMUB2, TMX1, TMX3, TMX4, TNF, TNFAIP8, TNFRSF10A, TNFRSF10A-DT, TNFRSF10B, TNFRSF10D, TNFRSF12A, TNFRSF13C, TNFRSF19, TNFRSF1B, TNFRSF21, TNFSF9, TNIP2,
TNK1, TNK2, TNKS, TNKS2, TNKS2-DT, TNPO1, TNPO2, TNPO3, TNRC18, TNRC6A, TNRC6B, TNRC6C, TNS1, TNS2, TNS2-AS1, TOB1, TOB1-AS1, TOB2, TOLLIP, TOLLIP-DT, TOM1L1, TOMM20, TOMM22, TOMM34, TOMM40,
TOMM5, TOMM7, TOMM70, TONSL, TOP1, TOP2A, TOP2B, TOP3B, TOP6BL, TOPBP1, TOR1A, TOR1AIP1, TOR1AIP2, TOR1B, TOR3A, TOX4, TP53, TP53BP2, TP53I11, TP53I13, TP53I3, TP53RK, TP53TG1, TPCN1, TPCN2,
TPD52L1, TPD52L2, TPI1, TPI1P2, TPK1, TPM1, TPM3, TPM3P9, TPM4, TPMT, TPP2, TPPP, TPRA1, TPRN, TPT1, TPTEP1, TPX2, TRA2A, TRA2B, TRAC, TRAF2, TRAF3IP2-AS1, TRAF4, TRAF6, TRAF7,
TRAFD1, TRAIP, TRAJ10, TRAJ11, TRAJ23, TRAK2, TRAM1, TRAM2, TRAM2-AS1, TRAP1, TRAPPC1, TRAPPC10, TRAPPC11, TRAPPC12, TRAPPC14, TRAPPC2, TRAPPC3, TRAPPC4, TRAPPC6B, TRCR1, TREML2, TRGV7, TRIAP1, TRIB1, TRIB2,
TRIM11, TRIM11-AS1, TRIM13, TRIM16, TRIM2, TRIM21, TRIM24, TRIM25, TRIM27, TRIM28, TRIM29, TRIM33, TRIM36, TRIM37, TRIM38, TRIM39, TRIM4, TRIM41, TRIM52, TRIM56, TRIM58, TRIM6, TRIM6-TRIM34, TRIM65, TRIP11,
TRIR, TRIT1, TRMO, TRMT10B, TRMT10C, TRMT11, TRMT112, TRMT44, TRMT61A, TRMT61B, TRMU, TRNAU1AP, TRNT1, TROAP, TRPC1, TRPC4AP, TRPM4, TRPM7, TRPT1, TRUB1, TSC2, TSC22D1, TSC22D2, TSC22D3, TSC22D4,
TSEN15, TSFM, TSG101, TSGA10, TSHZ1, TSLIG3B, TSLIG3C, TSN, TSNARE1, TSNAX, TSNAX-DISC1, TSNAX-DT, TSNAXIP1, TSPAN10, TSPAN14, TSPAN4, TSPOAP1, TSPOAP1-AS1, TSPYL1, TSPYL2, TSPYL4, TSR1, TSR3, TSSK6, TSTD1,
TSTD3, TTC1, TTC14, TTC14-DT, TTC17, TTC19, TTC21A, TTC21B, TTC23, TTC27, TTC28-AS1, TTC32, TTC33, TTC39A, TTC41P, TTC6, TTC7A, TTC7B, TTC8, TTF1, TTF2, TTI2, TTLL12, TTLL3, TTLL4,
TTLL5, TTPAL, TUBA1A, TUBA1B, TUBA1C, TUBA4A, TUBB2A, TUBB3, TUBB4B, TUBB6, TUBD1, TUBE1, TUBG1, TUBGCP4, TUBGCP5, TUBGCP6, TUFT1, TUSC2, TUSC3, TUT1, TUT4, TUT7, TVP23B, TVP23C, TVP23C-CDRT4,
TWF1, TWF2, TWF2-DT, TWNK, TWSG1, TWSG1-DT, TXN, TXN2, TXNDC11, TXNDC15, TXNDC16, TXNDC17, TXNDC9, TXNIP, TXNL4A, TXNL4B, TXNRD2, TXNRD3, TYK2, TYMS, TYSND1, TYW1, TYW1B, TYW2, TYW3,
TYW5, U2AF1L4, U2AF2, U2SURP, U2SURP-AS1, U8, UACA, UBA1, UBA2, UBA3, UBA5, UBA52, UBA6, UBA6-DT, UBAC1, UBAC2, UBAC2-AS1, UBALD1, UBALD2, UBAP1, UBAP2, UBAP2L, UBASH3A, UBB, UBC,
UBE2A, UBE2B, UBE2D1, UBE2D2, UBE2D3, UBE2E3, UBE2F, UBE2F-SCLY, UBE2G1, UBE2G2, UBE2H, UBE2I, UBE2J1, UBE2J2, UBE2K, UBE2L3, UBE2M, UBE2N, UBE2O, UBE2Q2, UBE2R2, UBE2S, UBE2T, UBE2V1, UBE2V1P4,
UBE2V2, UBE2W, UBE2Z, UBE3A, UBE3C, UBE3D, UBE4A, UBIAD1, UBL4A, UBL5, UBL7, UBL7-DT, UBLCP1, UBN1, UBN2, UBOX5, UBP1, UBQLN1, UBQLN1-AS1, UBQLN2, UBR1, UBR3, UBR4, UBR5, UBR7,
UBTD1, UBTF, UBXN1, UBXN2A, UBXN2B, UBXN4, UBXN8, UCHL3, UCHL5, UCKL1, UCP2, UEVLD, UFD1, UFL1, UFSP1, UGCG, UGDH, UGDH-AS1, UGGT1, UGGT2, UGP2, UIMC1, ULBP1, ULK1, ULK2,
ULK3, UMAD1, UMPS, UNC119B, UNC45A, UNC50, UNC79, UNC93B1, UPF1, UPF3A, UPF3B, UPP2, UQCC2, UQCC3, UQCC5, UQCC6, UQCR10, UQCR11, UQCRB, UQCRB-AS1, UQCRC1, UQCRC2, UQCRFS1-DT, UQCRH, UQCRQ,
URB1, URB2, URGCP, URI1, URM1, UROD, UROS, USE1, USF2, USO1, USP1, USP10, USP11, USP12, USP14, USP19, USP2, USP2-AS1, USP20, USP21, USP22, USP24, USP25, USP28, USP3,
USP3-AS1, USP30, USP32, USP33, USP34, USP34-DT, USP36, USP38, USP38-DT, USP39, USP4, USP40, USP42, USP45, USP47, USP48, USP49, USP53, USP54, USP6NL, USP7, USP8, USPL1, UTP14A, UTP18,
UTP20, UTP23, UTP3, UTP4, UVRAG, UVSSA, UXS1, VAC14, VAMP1, VAMP2, VAMP3, VAMP4, VAMP8, VAPA, VAPB, VARS2, VASN, VASP, VAT1, Vault-3, VBP1, VCF1, VCL, VCP, VCPKMT,
VDAC1, VDAC1P13, VDAC3, VDR, VEGFA, VEPH1, VEZT, VGLL4, VHL, VILL, VIPAS39, VMA12, VMA21, VMA22, VMAC, VMP1, VPS11, VPS13A, VPS13D, VPS25, VPS26A, VPS26B, VPS28, VPS29, VPS33A,
VPS33B, VPS33B-DT, VPS36, VPS37A, VPS37B, VPS37C, VPS39, VPS41, VPS45, VPS4B, VPS50, VPS51, VPS52, VPS53, VPS72, VPS8, VPS9D1, VPS9D1-AS1, VRK1, VRK2, VRK3, VSIG10, VSIR, VTI1A, VTRNA1-2,
VTRNA2-1, WAC, WAS, WASHC2A, WASHC2C, WASHC2FP, WASHC3, WASHC4, WASL, WASL-DT, WBP1, WBP11, WBP2, WBP4, WDCP, WDFY1, WDFY2, WDFY3, WDFY3-AS2, WDHD1, WDPCP, WDR1, WDR11, WDR11-DT, WDR12,
WDR18, WDR24, WDR26, WDR27, WDR31, WDR33, WDR36, WDR37, WDR4, WDR41, WDR44, WDR45, WDR45B, WDR47, WDR48, WDR53, WDR55, WDR5B, WDR5B-DT, WDR62, WDR70, WDR73, WDR74, WDR75, WDR76,
WDR81, WDR82, WDR87, WDR90, WDR91, WDSUB1, WEE1, WEE2-AS1, WFDC3, WFS1, WHAMM, WIPI1, WIPI2, WIZ, WNK1, WNK4, WRAP53, WRAP73, WRNIP1, WSB1, WSB2, WTAP, WWC2, WWC2-AS1, WWP1,
WWP2, XBP1, XIST, XKR9, XNDC1N, XPA, XPC, XPNPEP1, XPO1, XPO5, XPO6, XPO7, XPOT, XPR1, XRCC1, XRCC2, XRCC3, XRCC5, XRN1, XRN2, XRRA1, XTBD1, XXYLT1, XYLB, XYLT2,
YAE1, YAE1-DT, YARS1, YARS2, YBEY, YBX1, YBX3, YDJC, YEATS2, YEATS4, YIF1A, YIF1B, YIPF1, YIPF2, YIPF3, YIPF4, YIPF6, YIPF7, YJU2, YJU2B, YKT6, YLPM1, YME1L1, YOD1, YPEL4,
YPEL5, YRDC, YTHDC1, YTHDC2, YTHDF1, YTHDF2, YTHDF3, YWHAB, YWHAE, YWHAG, YWHAH, YWHAQ, YWHAZ, YY1, YY1AP1, Y_RNA, Z93241.1, Z93930.2, Z99572.1, Z99774.1, ZAR1L, ZBED11, ZBED4, ZBED5, ZBED5-AS1,
ZBED8, ZBTB1, ZBTB10, ZBTB11, ZBTB12, ZBTB17, ZBTB18, ZBTB21, ZBTB24, ZBTB25, ZBTB26, ZBTB3, ZBTB33, ZBTB35, ZBTB37, ZBTB39, ZBTB4, ZBTB40, ZBTB41, ZBTB43, ZBTB44, ZBTB44-DT, ZBTB47, ZBTB48, ZBTB49,
ZBTB6, ZC2HC1A, ZC3H10, ZC3H12A, ZC3H13, ZC3H14, ZC3H15, ZC3H3, ZC3H4, ZC3H6, ZC3H7A, ZC3H7B, ZC3H8, ZC3HC1, ZCCHC17, ZCCHC2, ZCCHC4, ZCCHC7, ZCCHC8, ZCCHC9, ZCRB1, ZCWPW1, ZCWPW2, ZDHHC1, ZDHHC12,
ZDHHC13, ZDHHC14, ZDHHC17, ZDHHC20, ZDHHC21, ZDHHC24, ZDHHC4, ZDHHC5, ZDHHC6, ZDHHC7, ZEB2, ZEB2-AS1, ZER1, ZFAND1, ZFAND2A, ZFAND2A-DT, ZFAND2B, ZFAND3, ZFAND5, ZFAND6, ZFAS1, ZFAT, ZFP1, ZFP14, ZFP36,
ZFP36L1, ZFP36L2, ZFP41, ZFP62, ZFP69, ZFP69B, ZFP90, ZFTRAF1, ZFX, ZFX-AS1, ZFYVE16, ZFYVE21, ZFYVE27, ZFYVE9, ZGPAT, ZHX1, ZHX1-C8orf76, ZKSCAN1, ZKSCAN2, ZKSCAN2-DT, ZKSCAN4, ZKSCAN5, ZKSCAN8, ZMAT2, ZMAT3,
ZMAT5, ZMIZ1, ZMIZ2, ZMPSTE24, ZMYM1, ZMYM5, ZMYND12, ZMYND19, ZNF10, ZNF100, ZNF101, ZNF12, ZNF121, ZNF133, ZNF136, ZNF138, ZNF14, ZNF143, ZNF143-AS1, ZNF146, ZNF148, ZNF160, ZNF165, ZNF17, ZNF175,
ZNF18, ZNF180, ZNF181, ZNF182, ZNF19, ZNF195, ZNF2, ZNF200, ZNF202, ZNF205, ZNF207, ZNF211, ZNF212, ZNF213, ZNF213-AS1, ZNF217, ZNF219, ZNF226, ZNF227, ZNF23, ZNF232, ZNF232-AS1, ZNF236-DT, ZNF24, ZNF248,
ZNF25, ZNF25-DT, ZNF250, ZNF251, ZNF252P, ZNF254, ZNF257, ZNF26, ZNF263, ZNF266, ZNF267, ZNF268, ZNF271P, ZNF273, ZNF274, ZNF276, ZNF277, ZNF28, ZNF280A, ZNF280B, ZNF280C, ZNF280D, ZNF281, ZNF282, ZNF286A,
ZNF292, ZNF296, ZNF3, ZNF30, ZNF300P1, ZNF311, ZNF316, ZNF317, ZNF318, ZNF320, ZNF324, ZNF326, ZNF333, ZNF337-AS1, ZNF34, ZNF343, ZNF346, ZNF347, ZNF35, ZNF354A, ZNF354B, ZNF362, ZNF367, ZNF37A, ZNF384,
ZNF391, ZNF397, ZNF398, ZNF408, ZNF41, ZNF410, ZNF414, ZNF425, ZNF426, ZNF426-DT, ZNF428, ZNF43, ZNF431, ZNF432, ZNF433, ZNF433-AS1, ZNF436, ZNF436-AS1, ZNF44, ZNF440, ZNF441, ZNF442, ZNF443, ZNF445, ZNF446,
ZNF449, ZNF451, ZNF460, ZNF461, ZNF468, ZNF473, ZNF48, ZNF480, ZNF485, ZNF487, ZNF490, ZNF493, ZNF497, ZNF500, ZNF507, ZNF510, ZNF512B, ZNF514, ZNF517, ZNF518A, ZNF526, ZNF529, ZNF529-AS1, ZNF541, ZNF544,
ZNF546, ZNF552, ZNF554, ZNF557, ZNF558, ZNF564, ZNF565, ZNF566, ZNF566-AS1, ZNF567, ZNF572, ZNF573, ZNF574, ZNF580, ZNF581, ZNF584, ZNF585B, ZNF586, ZNF587B, ZNF589, ZNF594, ZNF594-DT, ZNF595, ZNF596, ZNF598,
ZNF600, ZNF609, ZNF611, ZNF614, ZNF616, ZNF619, ZNF620, ZNF621, ZNF622, ZNF623, ZNF624, ZNF626, ZNF627, ZNF638, ZNF646, ZNF652, ZNF652-AS1, ZNF653, ZNF654, ZNF66, ZNF664, ZNF665, ZNF668, ZNF669, ZNF670,
ZNF670-ZNF695, ZNF671, ZNF672, ZNF674, ZNF674-AS1, ZNF675, ZNF680, ZNF681, ZNF687, ZNF688, ZNF691, ZNF691-DT, ZNF692, ZNF692-DT, ZNF695, ZNF696, ZNF697, ZNF699, ZNF7, ZNF70, ZNF700, ZNF703, ZNF706, ZNF708, ZNF713,
ZNF714, ZNF717, ZNF718, ZNF721, ZNF736, ZNF738, ZNF74, ZNF747, ZNF747-DT, ZNF75A, ZNF75D, ZNF76, ZNF761, ZNF764, ZNF765, ZNF767P, ZNF768, ZNF770, ZNF771, ZNF774, ZNF775, ZNF776, ZNF778, ZNF778-DT, ZNF782,
ZNF785, ZNF786, ZNF787, ZNF789, ZNF791, ZNF799, ZNF8, ZNF8-DT, ZNF8-ERVK3-1, ZNF800, ZNF805, ZNF808, ZNF813, ZNF821, ZNF823, ZNF83, ZNF830, ZNF833P, ZNF839, ZNF84, ZNF84-DT, ZNF841, ZNF845, ZNF852, ZNF862,
ZNF888, ZNF891, ZNF92, ZNF93, ZNFX1, ZNHIT6, ZNRF1, ZNRF3, ZPR1, ZRANB2, ZRANB2-DT, ZRANB3, ZSCAN12, ZSCAN16, ZSCAN20, ZSCAN21, ZSCAN25, ZSCAN26, ZSCAN29, ZSCAN30, ZSCAN31, ZSCAN9, ZSWIM1, ZSWIM3, ZSWIM6,
ZSWIM7, ZUP1, ZWILCH, ZWINT, ZXDC, ZYG11A, ZYG11B, ZYX, ZZEF1, ZZZ3

Factor: PML (PML nuclear body scaffold)
